Set: SREBF2
Species: Homo sapiens
Database: Harmonizome dataset JASPAR Predicted Human Transcription Factor Targets 2025
Description: sterol regulatory element binding transcription factor 2. This gene encodes a member of the a ubiquitously expressed transcription factor that controls cholesterol homeostasis by regulating transcription of sterol-regulated genes. The encoded protein contains a basic helix-loop-helix-leucine zipper (bHLH-Zip) domain and binds the sterol regulatory element 1 motif. Alternate splicing results in multiple transcript variants. [provided by RefSeq, Jul 2013] (NCBI Entrez Gene Database, 6721)
Link: https://ncbi.nlm.nih.gov/gene/6721
Set type: transcription factor
Association: target gene-transcription factor associations predicted using known transcription factor binding site motifs
Measurement: association by computational motif search

Genes (2500):
SYCE3, H4C15, SLC39A13-AS1, CRLF2, DHDDS, KLC3, IL3RA, CYGB, GET4, CACNG8, CENPS-CORT, P2RY8, GPHRA, IL9R, GPRIN1, H2AC11, MARVELD3, HNRNPM, H3C7, CD22, CHAMP1, SNRPD2, POTEF, POLR2J3, HPD,
CADPS, MAGEA9B, UBE2Z, TRIM6-TRIM34, SGK3, CLCF1, GDNF, GOLGA6L7, WDR5, PPP2R3B, CCM2, SPANXA2, KCNH8, WASHC2C, KRTAP5-11, CD99, OR11A1, PPAN-P2RY11, RNASEK, PLEKHM1, ATG101, MMACHC, S100PBP, GGTLC1, GIMAP5,
SLC23A1, SMOX, SLC38A3, FZR1, HECA, COPS4, NACA, GTPBP6, AKR1B10, SBDS, PTPN11, CNOT6, BAZ2A, SMIM38, ACKR5, FOLR2, CEACAM16, WASHC2A, DEFB1, ZNF461, PLA2G4B, NECAB2, RBM14-RBM4, DIP2B, DAG1,
ZG16, MRPL43, OR2H1, GNA11, HEXA, NOSTRIN, GPNMB, SCNN1D, CABLES2, COLEC11, NPIPB11, FERMT3, TNRC6A, FASN, MS4A10, FAM25G, NAPSA, TNFSF12, DPEP1, PTDSS2, TSPAN16, SUV39H1, FGFRL1, RAET1G, AZU1,
SSX5, ZNF713, CHMP4B, WDR70, SLC25A3, HNRNPCL4, PNPLA2, ACP5, EGFL7, NIP7, DHX34, H2BN1, NXF2B, PTRH2, MMAB, FUT5, ZNF714, TRMU, LINC02762, MGAM2, PKN1, CCL14, PDE4C, PIKFYVE, EIF5AL1,
ZNF212, ACACB, SRGAP2, GLI3, GNG8, GALP, SPEM3, SLC19A1, CSRP1, LINC02893, CRIPTO3, SPMAP1, NLRP8, A1BG, CLIP4, OR51A2, ARHGEF25, ALPK3, IL36R, SLC51B, TUBB, KRTAP4-1, HOOK3, LNX1, RGS9BP,
DCAF15, SOAT2, PYGO2, NANOS3, IL38, CRYGN, GOLGA6L2, CYP3A7-CYP3A51P, KAT5, GFRA4, LACRT, DENND3, HNRNPH2, SIGLEC1, TFDP3, PSG8, ATAT1, CASP7, BAX, COX7B2, XKR9, HPN, NOD2, SYT12, ZNF789,
ZNF814, PCNX4, CLCN7, SLC61A1, COL26A1, EIF4G1, ZNF551, RNF10, GNB2, PORCN, PROC, MAGT1, VN1R5, AP5Z1, CDK5RAP3, BCAS3, PPP1R37, TDRD12, BEX3, UFC1, ADGRE5, GPR160, MCTS1, GTF2A1, NLRP7,
NPIPB12, CAMLG, RNF7, ATP6V1E1, MRPL41, NELFCD, FPGS, FXYD1, DNPH1, IL4, ITIH1, PRAMEF26, VPS72, PLPP6, DHRS7B, PWWP3A, PRAMEF6, CTHRC1, MX1, CCDC182, GET3, SPINT4, RAB3GAP1, IFT122, SERPINF1,
MRPL37, ATP2A1, FBF1, CTSL, PRSS58, SLC22A24, SERPINA2, TTPAL, AP5S1, HSPBAP1, NPRL3, LIMK1, ILF3, MAP1LC3C, SCYGR8, LAMP3, DDX19B, AARS1, H2BC4, LRRC37A3, IKBKG, PXDNL, COQ5, TMEM116, FUBP3,
CC2D1B, SCIMP, SWAP70, GAGE12C, GAGE1, GAGE13, GAGE12H, GAGE12D, GAGE12E, GAGE12F, GAGE12G, GAGE2E, GAGE2A, SLC4A8, MIPEP, SNAP47, EI24, DAPP1, ANXA8L1, MRPL33, TMEM108, RPF2, CXCL10, SMCO3, AKAP12,
MRFAP1, ODF4, CLPP, ADGRE2, NDUFAF3, VBP1, NLRX1, MUSK, PPP1R16B, H2AB2, SLC25A42, R3HCC1, AQP10, LIMS1, MIURF, MED30, DPEP3, SSX1, TBC1D12, SLC38A7, SPATA45, STT3A, NQO2, SSU72L5, USP44,
SLC35G6, ANKRD54, TTLL10, RNASE1, NWD1, NR1I3, MOGAT3, PLPBP, CDH8, HSD3B1, F2RL3, FCRLB, TRIM69, PSMB11, ZNF761, PLEKHB2, NANOS1, ZBTB32, MUCL3, MRLN, SLC7A8, SPATA31H1, SPATA17, MMP28, NODAL,
ARHGEF15, SYS1, APOC2, LRIF1, TOR3A, PARVB, SEMA4A, LGALS7B, DVL2, SLK, MLXIPL, SASH3, NKD2, PLA2G1B, NUDT19, NHERF2, ZBTB16, CYP2A7, UBE2NL, NAA35, TLX2, PEMT, MRPL13, CRYGA, MPP2,
C4BPA, LAMP1, SULT1C4, MED6, PTPMT1, PYDC1, DDO, HMGXB3, RNF223, KRTAP4-11, CLDN34, SLC6A4, CLEC11A, PRKG1, VWA5B2, SCGB1D1, LELP1, IL1RN, ZNF835, CATSPER1, ZNF263, NPNT, GSDMA, MAGEA10, RRAGB,
MCOLN1, CARHSP1, NMRK2, MED28, NDUFAF1, TOR1B, ZNF534, TTC24, SSX7, CLPSL2, MSL3B, SULT1A4, DOC2A, CETN1, NAT8, DISP1, QTRT1, GREM2, CEACAM5, TCHP, AKAP17A, MCCC2, TMEM109, TMEM191C, PLBD2,
DXO, ACOD1, PSME3, HABP2, SAA2, LRRC37A2, SULT1A3, CD200, PRSS38, XPOT, CRB3, IFITM3, F7, M1AP, FANCD2OS, NEK8, RD3L, MPHOSPH9, CYP1A2, IVD, GRN, CDH5, SPDYE6, ZBED1, DHRSX,
TMEM92, SPIRE2, RERE, PMVK, NPIPA2, GOLGA6C, UBE4B, ZNF821, CD79A, ZNF165, NRBP1, TPSB2, TANK, ENTHD1, SCEL, CCAR1, MBLAC1, TMEM42, SPSB1, KXD1, FAM151B, GAGE12J, MRPS17, UHRF1, LRRC31,
RGPD1, ZNF771, DEFB103B, RPL7L1, MYO15B, CTSD, UQCRC1, PAPPA2, OR10G3, ITGBL1, NR5A2, PDK3, PLEKHG4, PRAMEF4, OTULIN-DT, NUDT10, METTL13, CORT, PI16, BATF2, GALM, KIF20B, CAMKK2, HLA-DQA1, SIGLEC14,
UNC45B, PDE12, TRIM72, KRTAP2-2, IZUMO4, MOB3A, AKAP14, ADAD1, POLA1, ZNF197, SEC23A, EPS8L2, NDUFA6, HOOK2, PGK1, FAAP20, RETN, HUS1, HMOX2, MAPRE2, BRWD1, OSBP2, MS4A5, PRPF38B, LMTK2,
SPACA4, SLC9C2, OARD1, XIAP, DPF2, PPP1R27, PCDHB16, ARMCX5-GPRASP2, RPH3A, BEST4, HEATR9, ACSM1, CCDC9, MPZ, KLKB1, ALOX5AP, BTBD2, RMI2, RBM15, GZMM, GPRASP1, ZNF57, TARM1, ABCA9, HOMER2,
CFAP141, GTF2IRD2B, OR52I2, ENDOG, COL9A1, PRP4K, SERPINB7, LDLRAD4, FAM90A1, MT1E, SNX22, PRR15, KCNH5, CTDP1, TC2N, POP7, PBX1, EIF3B, SNX8, RPS11, MVK, FAM234A, E4F1, CNN1, RIOX1,
TMEM167B, OR2A2, RTL1, PCDHA4, CLEC17A, CCDC107, XRCC1, SLC1A7, MTDH, ITGA2B, APOBR, SPATA46, UTP25, TNFRSF6B, FAM180B, AGAP6, LGALS9, DPP9, ZFP1, EXTL1, KLF18, OR2G3, EEF2K, BNIPL, KIF3B,
PCMTD2, LHFPL5, PAM16, OSGIN2, CYP24A1, ANKRD62, MBD3L5, TYW1, USP43, GRB7, LPO, RRP1B, TAC4, HLA-F, FOXP3, SCYGR7, HOOK1, AGO1, PRCD, TRIM15, ELP3, RPP38, AAR2, COASY, DDTL,
OVCH1, SERHL2, SFTPA2, ZNF429, CTAGE8, ZNF74, MAN2A2, TCEAL7, TMEM260, CDK12, MAP1S, ARHGEF39, PRPF18, LTBP1, APOC4, ITIH6, SLC25A15, CD160, REXO2, THUMPD3, KRTAP5-7, ZNF829, ZNF568, THSD4, REG3A,
GALNT15, AAGAB, ATF7IP, KIF25, GOLGA8G, NYAP2, TLDC2, ANGPTL4, MYZAP, GOLGA6L10, HSD17B1, SLCO1C1, THRSP, LTBP4, PKN2, UBC, DOT1L, CDHR2, ARHGEF35, SLC52A1, TARDBP, ARHGAP30, PGAP1, GALR1, DEFB119,
RAB39A, AGBL3, PLXNA1, SQOR, MKS1, ZNF92, SPANXB1, G3BP2, HSPA8, THEMIS2, SLC38A1, STAG3, NUPR1, GPC2, COX7C, PPP1R17, MAGEA2, CSAG3, ASB6, UBA2, NECAB3, SLC17A4, MED7, FGFBP1, ZSCAN1,
MT1F, BPNT1, SLC46A1, LGALS3, SSU72L3, PDE6C, KRTAP4-8, OGFOD2, AXDND1, CCDC169-SOHLH2, MIIP, PAFAH1B3, AKAP4, ZNF556, AURKC, SCNN1A, PLCXD1, SH3TC1, ROM1, MOBP, FOXK2, MEGF9, DMBT1, BBS5, SCFD1,
IGF2, HSD17B8, OR10A6, EDNRA, STING1, ZNF721, DDX56, UBA5, KCNC3, EPHX3, BABAM2, MAPKBP1, WWP1, TTK, DGAT2, ASMT, CDC25C, DOCK2, HNF1A, RAMAC, ZNF346, UIMC1, FARP1, BTNL3, TGFBI,
PNMA3, OR51A4, TEX28, TKTL1, TIGD6, MSANTD5, PEX11G, SMAD4, DRC11L, CA1, CHURC1-FNTB, WNT2, GSTO2, UBE2E1, RREB1, NDUFB2, SPNS1, PSMA4, RPS6KA4, UNC13D, CAPN11, GALNT17, FMC1-LUC7L2, NFKBID, APEX1,
KANSL3, FER1L5, MOG, MAGEB5, SLCO2B1, MIA3, KRT86, AQP11, KLK1, PRAM1, LRRC10B, PCGF5, CILP, LUM, LRRC14B, CD44, NPAS1, CRB2, CCDC150, MRFAP1L2, TBPL1, ACTBL2, TRAIP, ZC2HC1A, PTGES2,
KRT7, OR10G2, SPATA6, SPAG5, CASZ1, SYT8, SMIM29, PICALM, TBC1D26, CNIH2, S100A7A, ZCRB1, CCR3, IL36A, OR4F17, TSPYL2, ISLR, CEMP1, DSC3, SLC23A3, PLEKHF1, PEDS1, MAG, STX3, PTTG1IP,
UBE2Q1, GNS, TBC1D30, PIP4P1, PPY, TDG, UQCC6, LACTB2, TRMO, PSG11, ZNF507, PIP4K2C, LAMTOR1, FAM32A, OXA1L, RNF8, OR2J2, MTHFR, DMAC2, MYOCOS, LHFPL7, FANCG, PPM1E, COA7, ZNF738,
SLC25A31, VXN, PNPLA8, NSUN7, VCL, SNRNP35, SH3BP5, MEI1, POLR2J2, POLR2J, OR2C1, NUGGC, SPDYE16, GMNN, OR2A7, KRTAP13-2, ZAN, WDTC1, ENTREP1, LRTM1, IL17C, TEX12, SET, MID1IP1, CTSF,
CCL18, OR10H3, TRIM2, TATDN2, GABPB2, CDC42SE1, AGTRAP, RTF1, DIDO1, CSP2, SPZ1, PAGE1, FLYWCH1, MATK, FAM9B, RAB21, YIPF1, HERC6, DRAM1, CSTB, KRT27, ATG3, LOX, OR1L8, ACD,
AKNA, HHAT, MCM7, PARG, AK4, PLCG2, RPS8, AVEN, SMG8, PTEN, CLSTN3, NLRP4, CHMP6, USP21, MRPL49, FAU, FBXL2, NOP53, IPO7, CD36, SLMAP, LIPG, FBXO7, CLTB, ZNF33B,
APOBEC1, XAGE1A, UVRAG, HINFP, HHLA2, DGKQ, C5AR1, SYCE2, RBSN, APOA2, ATP5F1D, AMDHD2, CTBP2, VAC14, PSMB6, COQ6, UGT1A1, TMEM214, ARRDC5, EFEMP2, PRPF3, KDM6A, GP1BA, NOTUM, BRIP1,
TRIM48, RPP14, HTD2, RERG, ATF7IP2, BDNF, HSD17B13, ZAR1L, LNCOG, SPDYE14, MICOS10, VASP, SYNE2, IFRD1, SIRAL2, EDDM3B, SULT1A2, TRPV1, DNAJC25, DNAJC25-GNG10, SLC22A7, RGL4, ETFBKMT, USP9X, DPPA4,
SNTN, GPR142, DDA1, CCDC159, CD70, RND3, CIITA, OR4F6, ZNF441, LHFPL2, MMP26, MAPK15, RPL3L, DRG2, KCNK18, ZZZ3, HDAC11, TULP2, FRMD4A, COQ8B, ATP6V0E1, FAM161B, ZCCHC13, NFKBIZ, ATP7A,
VPS26A, TM4SF5, HTN3, CSKMT, EID3, C1QB, AGO3, HIC2, DCAF4L1, PLAAT3, KHDC1L, PSG7, KDSR-DT, EIF5, COX4I1, CERCAM, CTSB, NDUFS7, SULT6B1, DNAJC13, FAM209B, EML1, TESMIN, RNF11, LIN52,
PRELID3A, PRDM9, RENBP, CREBRF, SMIM33, MCMBP, SEC23IP, HOXB4, MUC20, ERVV-2, IST1, SLC3A1, LY9, SYMPK, TMC1, SRRM2, LDHAL6B, RPS21, CPA4, WFS1, PLCH2, PI3, RPL6, ACOT4, MRPL45,
UBA52, BCL2A1, OXSM, LY6E, GRID1, ZNF211, PRAMEF11, UBE2T, CORO1A, UGT2B11, ESD, TMEM17, MAPK14, PHYHIP, DDIT3, IFI35, RNF103-CHMP3, OR13C8, GIT2, AAAS, WDR73, ZBTB4, SDHAF4, ASPSCR1, CAPN3,
PLA2G4C, MISP3, RNF125, SLFN14, CCDC124, SLC12A6, SPRYD3, STK11, SETD4, BCL2L13, SBK2, TMC7, SELENOP, AGAP4, CNN2, EZH1, GSDMC, SIN3B, GDAP1, SOX13, REELD1, NUP133, KPTN, EPCAM, BCL2L15,
KRTAP12-4, CYTH4, MT3, PCK2, ZNF285, CARD16, UQCRC2, HOXB1, GOLT1A, ID4, SEMA6D, MDM4, TTR, RPTOR, LRFN3, REEP4, IRGC, ZNF420, SETDB1, CDPF1, MTHFD2L, DAZAP2, TRAF1, IL34, OR11H4,
DIXDC1, CT83, VIL1, ARHGAP44, OR10H4, WFDC3, DNTTIP1, SF3A3, MRGPRX3, OR8S1, SLC30A6, ZFP2, SIGLEC5, PDPK1, AKR1A1, MAPRE1, DACT1, H2BK1, GRK3, UBTFL1, RLF, SIRT2, CIRBP, RYR1, XCL1,
MAP4K2, CCDC28B, LTV1, OOSP4B, KDM4C, TMEM201, PROSER2, RHBDD2, EDDM3A, GHDC, DNAH14, CCL3L3, ZNF487, DUSP3, TRIM56, VCX3B, SAT2, GNPDA1, GTF2IRD1, MEIOB, MTMR14, LIN28B, TRAF3IP2, PQBP1, NLRP12,
PLEK, RSPH10B, ZSCAN4, NBPF20, NBPF10, MTHFD2, IRS4, WAC, DBNDD2, ZNF730, PSMA8, OIT3, ZC3H11C, SMIM22, IL32, SEPTIN12, DEFB131B, FAM110A, CCDC183, TMEM86A, RIPOR1, QPRT, SH2D6, SETD7, FCHO1,
ATP2A2, ATG4C, ADNP2, CRCP, TRAPPC5, CLIC4, SIRT4, DIS3L2, CNTRL, FFAR2, NDUFA13, KLF12, KIF15, RDH16, YAP1, AIPL1, PTPN4, ZKSCAN5, TSLP, ZNG1A, PIWIL3, CLRN2, GJB1, NAA11, ODF2,
ALG5, KLK10, SLC5A5, TMEM67, NPIPB2, NHLRC1, FKBPL, SPMIP4, C1QTNF1, ZXDC, GDAP1L1, VWC2, IQCJ, TSPAN18, H3-4, AKAP13, TBC1D3G, DUT-AS1, SLC39A5, ATAD1, ELSPBP1, GKN1, ZNF146, LUC7L3, CRHBP,
PTPN1, TMEM236, RNF17, ULBP1, PRICKLE3, CD163L1, NDUFS5, PLEKHM3, PRPF8, SMIM47, SLPI, ZNF221, ITIH2, YEATS4, CLIP3, BICRA, PHF8, GPS1, SLC26A7, ZNF736, H2BC12, FCRL4, SYNGR2, ZFP69, CCNI,
FUT2, ZNF341, ELANE, PRKCA, BCL11B, MPHOSPH8, SERTAD2, KRTAP5-3, EML4, TACC2, WNT16, ZNF675, MRGBP, OTUB1, PRAMEF20, TM2D3, DEFA4, CALHM5, C1D, CD2BP2, CFHR5, PPP6R3, PRR7, CDH15, MTRES1,
GARIN1A, TCF7L2, DAPK2, PLIN4, CCNT2, DNHD1, SLC25A21, DNAJC2, PPP1R3B, GRIK5, GJD3, ACADVL, B3GNT8, TEX36, HSH2D, BUB3, ASIC4, SLC25A41, RNF133, ZNF628, GALNTL6, PRR5-ARHGAP8, GOLGA7, GPAT4, S100A14,
CYP4A11, SCYGR10, DEFB129, ANKRD33, LDB2, OR6T1, GOLGA6L9, ENTPD3, NLE1, RPP40, ZNF572, RPS27A, SMIM9, ZNF225, DEFA1B, DEFA1, ZNF155, OR1L1, PDZK1, RBBP6, INS-IGF2, INS, UBE2I, IAPP, UBXN4,
ZNF114, KSR2, ZNF865, PMPCB, TTC3, SEPTIN8, RFXANK, BEND3, LRRC3C, RGS5, HHLA1, GMPPA, TBC1D19, XCL2, RUNX1, ATP6V1B1, IRAG2, IL31, DYNC2I1, MRPL4, PRC1, CCKAR, H2AL3, RARS1, CUL2,
NFATC2IP, ZPR1, CLTC, PNKD, SERPINA9, PXMP2, BCR, TTLL2, DTX2, MAD2L1BP, ADAM2, CD3D, C1S, LGALS9C, NAPEPLD, MT1M, GABRG3, TAS2R5, LBHD2, KCNF1, UCP3, BAAT, CCDC169, ERVV-1, FAAP24,
AMOTL1, SOAT1, RAD23A, ENPP6, PRM3, DDX60L, TRIP6, MIB2, SSB, ARIH2, SFTPA1, OBP2B, HNRNPAB, RNF186, MAVS, TET1, ZNF91, CCDC172, NYX, BAHD1, HMGB4, GDPD3, GOLGA8R, GOLGA8O, GOLGA8K,
UMODL1, OR52R1, P2RX4, PMM2, IL17F, PHOSPHO2, KLHL23, CFAP210, FEM1C, MDFI, CBY3, DDX10, NANOS2, ZCWPW2, DQX1, ZNRF3, RBM17, PIWIL2, MYL10, GPAT2, FAM163B, TEX51, MUC5AC, WFIKKN2, TFR2,
SPTBN5, OR1G1, COX7A2, SEPTIN11, CHADL, ENG, METTL21A, PRSS55, MCOLN2, DUOX1, IGFBP2, GRAMD1B, PPP1R15A, CASD1, CNRIP1, BET1, ENO2, IFNA5, ARMC3, RABGGTB, LY6G6F, RNF225, CEACAM19, HEATR4, CLDN6,
DUSP16, NDUFA2, GAGE12B, PCDHGA1, PXK, PARP14, RALGAPB, AMN, SPANXN1, ORC4, TUBGCP5, SMG9, ACR, EVL, SLC35F2, AQP2, SNX12, IHO1, HMCN2, CTNNA1, SNF8, DDX27, CNTF, ASB2, ZNF491,
TXN2, FSIP1, FHIT, TAPBPL, FLII, YIPF2, TIMM29, PIGG, STK32A, MAGEA6, PPM1N, BANF1, OR2G2, LIPE, CES4A, GCNT1, GOLGA6A, HACD4, PDCD1LG2, FGF23, PIGP, S100Z, PARP10, ZFP3, USP17L10,
PPIAL4E, NR2C1, RBM5, SLC22A8, GALNT5, PAGR1, WNT7A, CRYBB1, GUCA2B, MAP3K21, FGF1, CHCHD10, TSSK4, ZP2, TEDDM1, N4BP3, PSMD4, CMC4, ERBB3, ITGB6, UBQLNL, MYLIP, PKMYT1, ITPA, SGPP2,
GSTK1, NPS, PRELP, JDP2, DEFB106B, TH, CYP4Z1, PDE6D, DNAAF11, SLC27A2, KRTAP4-12, RIDA, ACY3, ETV4, UBASH3A, GSDMD, PLIN3, SEPTIN4, SPATA4, RIPK3, DRC7, ZFYVE27, PITHD1, ZNF765, DNAH17,
FAM177B, ASB15, ZNF587B, KDELR2, KCTD7, HLA-DRA, ST8SIA4, FREM3, MTBP, TENM1, BATF, ATF3, OR10K2, ERLIN2, THNSL2, TMEM270, P2RX3, ANGEL1, FAM170A, CIMIP2A, TREML4, LILRA6, SPAM1, POTEM, POTEH,
EIF3L, LZTS1, SOD3, VAV1, USP17L30, USP17L28, USP17L22, USP17L23, USP17L20, USP17L5, USP17L29, USP17L26, USP17L27, USP17L24, USP17L25, USP17L17, USP17L15, USP17L13, USP17L11, SUMF2, TSPOAP1, HSFX1, MTMR1, TICAM1, ERC2,
BMAL1, PTP4A3, SCHIP1, FOXR2, ADCYAP1R1, UNG, SLX1A, SLX1B, SMYD1, CRLS1, PRICKLE1, ARMC1, TCHHL1, TMEM225, PAFAH2, HILPDA, CCN4, AK1, PROK1, HPDL, CCT2, S1PR4, MED29, PAF1, SERPINA4,
SERPINA5, ZRANB1, FCER2, CNMD, PHAF1, PM20D1, BOLA3, LASP1NB, HLA-DQB2, RTN4, VCY1B, KLHL31, ZDHHC12, CRNN, OR2B3, HTR3A, FCER1G, BHLHA15, MDN1, SYP, ZNF141, TRPV5, TXNRD2, BARHL2, SMTNL1,
USP37, PELP1, FCMR, TCAP, KIAA1210, POMT1, CMIP, OR2T33, BBS2, KCNK7, CNIH3, UCN2, TMEM132C, FRMD1, ACTA1, VILL, FGF8, SAP25, CLEC12A, TTF2, AURKAIP1, PFN1, TRPM1, IGF2R, PEDS1-UBE2V1,
TUNAR, OR10G8, HHATL, HIF3A, THAP8, WDR62, VPS11, SPINK9, BLOC1S1, TOMT, ALDH3B2, RIMOC1, OLAH, PSG3, SPPL3, CD300LF, SPMIP10, GPAA1, RNF138, GIGYF1, CUTA, GRPEL2, PSG9, PEPD, UBE2D4,
OSGEP, GMEB1, SIRT1, SLC25A14, NEURL2, MAP2K1, TIPIN, PNRC2, COMMD3-BMI1, EME1, CLDN4, MTM1, MRAS, TMEM219, CARNS1, APLP2, TJP3, IQCK, ARF6, JCAD, TERB1, CATIP, MORC3, MAF1, MYOZ2,
GALNS, ZNF324, NAA50, ATP6V1A, DEFB108B, MTMR9, CLCN1, SUPV3L1, CLEC4C, SBNO1, RRAGD, WWP2, ABCC1, PCBP4, PLOD3, PRAMEF9, SCGB2A2, GOLGA7B, SNRPC, LYG2, DCDC2, NAALADL2, RELB, DCAF4L2, GPRC6A,
KRTAP9-3, SPATA12, PDE11A, ZNF207, EFHD1, PNN, SPG21, DDHD2, NBPF6, BEST2, DNAJB9, THAP5, GYPE, SLC4A9, ARL4D, ZNF575, TXLNA, ATP6V1G1, SNX15, HTN1, PPFIBP1, SCYGR1, HNRNPA3, MAPK3, SYPL2,
ITGB1, VPS33A, MLST8, BCAP29, SCGB1D4, GABARAPL1, DPRX, HTR5A, ST3GAL4, ATIC, SLC29A4, RAB26, DNAJC15, RAB43, TRNAU1AP, KCNU1, MRI1, CBFA2T2, BEX2, ATP6AP1, ANLN, PCDHGA7, PLVAP, STK33, CNDP1,
ATG5, LILRA4, TLCD3A, STK11IP, PRKRIP1, ZNF24, KLHL42, ZNF707, GGA2, NINL, RMND1, DCPH1, STEEP1, TCEAL8, DCAF8, GDI2, NAIP, SLC25A13, TCN2, PES1, PCDHB15, SMIM30, OR52N2, GNG10, LONP1,
AFF4, IP6K1, DOK3, CEACAM20, HLA-E, FMN2, HSFX3, DOCK8, TBC1D17, CIB3, OBP2A, LYRM2, COX4I2, TKTL2, PSTPIP1, TMEM190, MARCHF2, CD5L, UGT3A2, AMPD1, RAD51B, WASHC5, SGF29, MAT1A, LRRC69,
POLR2A, KAT8, PRR23D2, PRMT3, TAF6L, SMIM24, TMPRSS6, CSNK1E, KCTD20, PXT1, LDHAL6A, SYNPO2L, SPICE1, SLC39A8, NOL8, FDX2, OR51E2, OR51C1, SNRNP70, SCNN1B, WDR55, PHF20, ECD, BCKDK, GCM2,
SLC8A1, EHD2, GSDMB, MOGAT1, BCO2, PKD1L2, ZFYVE16, NPM3, MIEF2, E2F6, TNFRSF1B, LORICRIN, SDE2, ERICH4, CSAG2, SLC20A1, ZC3H7B, SSX3, PRDX3, HOXC13, ZNF649, CHD9NB, ADM, TEX13D, SLC13A3,
GFM1, ZNF138, TM4SF20, COMMD9, CAPN8, GPR37L1, MUC3B, TRMT9B, PWP1, PHTF2, LARP1, EGLN2, PPP1R2B, TAC3, SF3B2, RCBTB2, SCRN1, ZBTB24, TSPO2, LNC-LBCS, ACSM5, VGLL1, RPL36, SLC44A2, OR8D1,
CYB5B, PHF3, MPP7, KRT36, PCNA, ESR1, FAM217A, IL5, ATCAY, PPIH, MTCL3, EFTUD2, ZNF84, GID8, NANOG, SMR3A, RPEL1, PLIN5, ALDH1L2, ZNF723, BMERB1, BORCS7, SH2D3C, TM9SF2, KIAA0319L,
TMEM254, TCL1B, COG3, GOLGA8B, DCTN5, PALB2, JOSD1, MYL5, GLYCTK, ATP5IF1, UGT2B28, WNT8A, MYLK3, RFESD, TUBA4A, PRR20G, SLC35B2, UBE2V1, SHOC1, TPRN, KRTAP1-1, MIGA2, RAB3A, ZNF157, PPARGC1A,
ABCC11, PMM1, SLC22A9, ANKRD42-DT, SLC5A11, STOX1, NSD1, SECTM1, CA5A, CDY2A, FUNDC2, SLCO1B3-SLCO1B7, SPDYC, MYADML2, TTLL4, MATN2, DHX35, H3-5, STK4, PGCKA1, TNFRSF10D, KCNK10, CXCR1, OCM2, NOP58,
C1QBP, NMI, GLOD5, POLN, HAUS3, HTATIP2, GMFB, NGFR, ECM2, NYAP1, ST3GAL6, RNASE7, CAND1, TPRX2, TRIM58, IGBP1, GMDS, CSF3, GALT, IDUA, HSFX4, TAF11L11, DMKN, PLP2, CEP162,
HMG20B, CXCR6, SPRYD4, HSPE1-MOB4, NPIPB5, NPAP1, PRKD2, RBMX2, IPPK, SEC24D, OSCAR, NDUFA3, ALG1L2, KLF15, SPTBN4, MATCAP2, MAX, ZNF418, THNSL1, EDRF1, CLSTN1, PARP2, TMEM259, LMAN1L, RETSAT,
MBTD1, HABP4, HM13, HSF2, SERPINA12, RAB11A, CIROZ, HGS, GDPD2, MTHFD1L, ASPNAT, KLHL9, BNIP3L, ACYP1, DDC, KPNA6, SERPINB5, EMP3, ARRDC2, SIRPB1, ATP5MG, LPIN1, MARCO, ZNF276, DDX39A,
ZNF844, RAB3GAP2, TUBB8B, FRMD8, PSMC2, GPD2, TTC7A, GRID2IP, HEATR3, HORMAD1, SNX10, TMEM102, WIPF3, OR51B2, DYM, TLR2, TCEAL4, CIMIP4, C5AR2, ISG15, ADGRL4, TRHR, TPCN1, DRC10, BRCA2,
GNE, MUC4, TRIM3, NECAP1, KLLN, MLDHR, TNFAIP3, IFNAR2, GPC3, ARHGAP9, SLC7A7, MRPL52, PFKL, HSPB8, MRRF, SCARA5, CELF5, RUNDC3A, MORN3, DDX54, SYDE1, ALDH1A1, NFAT5, PRDM2, CLEC4M,
HDAC5, HIKESHI, MICA, SPTBN2, TOP6BL, NT5C1A, RAB31, PDCD6IP, RFPL1, SPDYE4, FAXDC2, MOB1B, ZFP69B, SSTR3, SMR3B, AQP12A, RNASE12, SCAPER, VHLL, KRTAP2-3, ANKRD36, ZNF614, OSMR, PADI3, CNEP1R1,
COLEC10, NRSN2, BTNL8, FAM221B, GSTT4, RNFT2, CCDC192, SULT1A1, HMBS, GOLGA6D, GOLGA6B, SLC31A2, SERPINB2, TMPRSS4, MED31, KCNJ6, KLHL30, IQGAP1, ZNF501, BEX4, SLC25A33, DRD3, HPRT1, SULT2A1, CT45A10,
CORO7-PAM16, GPR3, DDX18, F12, PIH1D1, GNA15, CENPP, ZNF536, LRRC71, PPP1R12B, CDSN, DCUN1D1, GALNT14, N4BP2L2, ARFGAP3, PCDHGA8, SNX29, HPS6, CCDC152, PGAM5, RPS4Y1, KLRK1, VPREB1, TRIM51, VIT,
ATP5MK, MYBPC1, NXPE2, KHDC1, HSDL1, DNAAF1, NCK1, MT4, RNF207, CYP4X1, ARPIN-AP3S2, ARHGEF18, TRIM40, ERVH48-1, OR1S2, FKBP9, TEKT2, MUC17, ZNF679, CELA2A, TCN1, LCN15, ZNF367, CAMKMT, PREPL,
OR5D16, EPB41L5, GAPVD1, BUB1B, KRTAP22-1, BTF3L4, IL10RB, DZIP1, NEB, PRKDC, MCM4, DYNLRB2, TCHH, PPP1R26, GOSR2, PLOD1, CDADC1, ZSCAN5B, ZBTB42, CCDC22, MAGIX, HACD3, CABYR, RGS18, HTR3D,
SHTN1, LDAF1, TMEM209, AMY1C, CPLX2, EZHIP, VAMP1, PSG5, NT5C1B-RDH14, MTO1, CEACAM21, BHLHA9, PRAMEF10, CIBAR1, MSTN, BANF2, MARVELD1, INSL5, SHLD1, NTMT2, STK17B, BLVRB, RPS6KA1, ZNF317, HS1BP3,
SEZ6, ARMCX2, ICAM4, CIAO1, TMEM127, GLRX, FMO4, LDHC, ZMAT2, POLR3C, RECQL, RHEB, ZNF30, ZC3H15, SCARA3, CHST11, CCNB1, PPP1R36, SUB1, NCLN, PAIP2, ARMCX1, NICN1, SUCLG2, CHRNA6,
SHLD2, OR5B17, TMEM216, LPP, AP3S1, ACOT9, KLK4, RAD51, MTFR1, LCE1B, ABRAXAS2, SAMD11, RBM33-DT, ADRB3, GHRL, GEMIN5, NRBF2, CPSF4L, SLC35A3, AIMP1, OR9I1, ZNF66, SYT16, EMID1, POLE3,
ITGAL, PCDHA2, PRAMEF5, ARL8B, MZB1, SSU72L2, SSU72L1, SSU72L4, CCDC120, RBM19, UBIAD1, ACTL8, MYF6, NMD3, NBPF15, NOAZFP, CCNG1, MADCAM1, BNIP1, ERICH2, PYROXD1, CALB1, XIRP1, CDCA3, SIDT1,
CERS4, RBMXL1, KYAT3, OR4C46, HIGD1C, OTUD6A, KRTAP19-1, SCN11A, WDR48, ZNF208, PCDHB11, STPG1, SEMA4B, GTPBP2, APCS, IBSP, TMEM140, PDZD8, SORD, ENO1, GRHL3, KMT5A, RPF1, OR2M4, PRSS56,
PRR13, NUP50, PTPN23, OXER1, DDX47, CCDC92, RFPL4B, GPR32, SPPL2B, LSM7, UTP18, SLC5A4, DNALI1, NDUFB7, PLAC9, GGA3, GPN3, TRMT44, SDF2L1, MRPS35, PAQR5, HGD, SCN8A, BLTP1, ARF4,
CNOT4, FRRS1, CD248, CDY1, OR14A2, NLRC5, NFX1, PLAC1, ARHGEF10, ZNF101, FCRL1, KLHL24, DTHD1, TRAF5, TP53TG5, SRFBP1, KCTD5, MAGEA1, PDCL3, SRP72, RFWD3, RAB40C, TSLIG1, RBBP4, CPNE6,
SRRT, ERBIN, SCRIB, RABEP1, RLN1, RLN2, COPS5, GPATCH2L, REP15, UPP1, FZD9, MIEN1, HRH4, OR1R1, XRCC3, ZFYVE21, CDX1, HSD17B12, CD55, UPK3B, KLF6, RAB27B, MAPK8IP1, RHOA, ABHD17C,
RFX1, OR1A1, RAD54L, PIR, PCSK9, RCAN1, PSORS1C2, CFAP73, SOWAHA, METTL9, RITA1, VPS37D, CEP131, SNRNP48, GIMAP8, CKM, MIDN, NLRP13, PPBP, ZNF667, SPRR5, RASSF7, TEX44, CCZ1B, NUFIP1,
GPALPP1, NKIRAS1, CPM, PCDHA7, BTBD8, NBR1, BRCA1, TIMM44, CYP2A6, CYB561D1, ABLIM1, OR10Z1, BAZ1B, MAB21L3, HDDC3, USP25, ISG20, GUCA1ANB-GUCA1A, RNF180, SAV1, LINC02560, ATPAF1, OR2T5, PHF19, DDX11
